positive regulation of transforming growth factor beta receptor signaling pathway
Homo sapiens, Harmonizome dataset GO Biological Process Annotations

Any process that activates or increases the frequency, rate or extent of TGF-beta receptor signaling pathway activity. (Gene Ontology, GO_0030511)

Link: http://amigo.geneontology.org/amigo/term/GO:0030511
Set type: biological process
Association: gene-biological process associations from curated gene annotations
Measurement: association by literature curation

Genes (23):
TGFBR3 STK11 SNW1 TGFB1I1 ADAM17 HIPK2 GIPC1 CDKN2B THBS1 NPNT ITGA8 RNF111 CITED2 LRG1 FLCN SMAD4 DAB2 MYOCD ING2 CITED1 AXIN1 MEN1 CDKN1C
